Set: SNB75
Species: Homo sapiens
Database: Harmonizome dataset Sanger Dependency Map Cancer Cell Line Proteomics
Description: cell line derived from Glioblastoma Tumour (Cell Model Passports, SIDM00095)
Link: https://cellmodelpassports.sanger.ac.uk/passports/SIDM00095
Set type: cell line
Association: gene-cell line associations by differential expression of genes across cell lines
Measurement: protein expression by mass spectrometry

Higher abundance (98):
- ACTA1 (actin alpha 1, skeletal muscle)
- ACTBL2 (actin beta like 2)
- APMAP (adipocyte plasma membrane associated protein)
- ARL8A (ARF like GTPase 8A)
- B4GALT5 (beta-1,4-galactosyltransferase 5)
- BCKDHB (branched chain keto acid dehydrogenase E1 subunit beta)
- CA9 (carbonic anhydrase 9)
- CALD1 (caldesmon 1)
- CALR (calreticulin)
- CALU (calumenin)
- CLASP1 (cytoplasmic linker associated protein 1)
- CNN1 (calponin 1)
- COG4 (component of oligomeric golgi complex 4)
- COL14A1 (collagen type XIV alpha 1 chain)
- COL5A1 (collagen type V alpha 1 chain)
- COL6A1 (collagen type VI alpha 1 chain)
- COL6A2 (collagen type VI alpha 2 chain)
- COL7A1 (collagen type VII alpha 1 chain)
- COLGALT1 (collagen beta(1-O)galactosyltransferase 1)
- COLGALT2 (collagen beta(1-O)galactosyltransferase 2)
- CRTAP (cartilage associated protein)
- DCAF16 (DDB1 and CUL4 associated factor 16)
- DCLK2 (doublecortin like kinase 2)
- DHFR (dihydrofolate reductase)
- DYNC2H1 (dynein cytoplasmic 2 heavy chain 1)
- DYNLL1P7 (dynein light chain LC8-type 1 pseudogene 7)
- ECE1 (endothelin converting enzyme 1)
- ERP44 (endoplasmic reticulum protein 44)
- EXOC1 (exocyst complex component 1)
- FANCI (FA complementation group I)
- FGB (fibrinogen beta chain)
- FKBP9 (FKBP prolyl isomerase 9)
- GANAB (glucosidase II alpha subunit)
- GPC6 (glypican 6)
- GSN (gelsolin)
- GUSB (glucuronidase beta)
- H6PD (hexose-6-phosphate dehydrogenase/glucose 1-dehydrogenase)
- HELLS (helicase, lymphoid specific)
- HSPA13 (heat shock protein family A (Hsp70) member 13)
- HSPA5 (heat shock protein family A (Hsp70) member 5)
- IGFBP7 (insulin like growth factor binding protein 7)
- ITGA5 (integrin subunit alpha 5)
- KANK1 (KN motif and ankyrin repeat domains 1)
- LAMP1 (lysosome associated membrane protein 1)
- LAMP2 (lysosome associated membrane protein 2)
- LMAN1 (lectin, mannose binding 1)
- LOC105371242
- LSS (lanosterol synthase)
- MOSPD2 (motile sperm domain containing 2)
- MPP2 (MAGUK p55 scaffold protein 2)
- MYDGF (myeloid derived growth factor)
- MYH11 (myosin heavy chain 11)
- NDC1 (NDC1 transmembrane nucleoporin)
- NDUFAF1 (NADH:ubiquinone oxidoreductase complex assembly factor 1)
- NPC1 (NPC intracellular cholesterol transporter 1)
- P3H1 (prolyl 3-hydroxylase 1)
- P3H2 (prolyl 3-hydroxylase 2)
- P3H4 (prolyl 3-hydroxylase family member 4 (inactive))
- P4HA1 (prolyl 4-hydroxylase subunit alpha 1)
- P4HA2 (prolyl 4-hydroxylase subunit alpha 2)
- PDIA5 (protein disulfide isomerase family A member 5)
- PLOD1 (procollagen-lysine,2-oxoglutarate 5-dioxygenase 1)
- PLOD2 (procollagen-lysine,2-oxoglutarate 5-dioxygenase 2)
- PLOD3 (procollagen-lysine,2-oxoglutarate 5-dioxygenase 3)
- POFUT2 (protein O-fucosyltransferase 2)
- PPAT (phosphoribosyl pyrophosphate amidotransferase)
- PPIC (peptidylprolyl isomerase C)
- PPWD1 (peptidylprolyl isomerase domain and WD repeat containing 1)
- PRAF2 (PRA1 domain family member 2)
- PRDX4 (peroxiredoxin 4)
- PRKCSH (PRKCSH beta subunit of glucosidase II)
- RAB11FIP1 (RAB11 family interacting protein 1)
- RAB23 (RAB23, member RAS oncogene family)
- RRBP1 (ribosome binding protein 1)
- SARDH (sarcosine dehydrogenase)
- SCAF11 (SR-related CTD associated factor 11)
- SEC22B (SEC22 homolog B, vesicle trafficking protein)
- SEC61B (SEC61 translocon subunit beta)
- SERPINH1 (serpin family H member 1)
- SFSWAP (splicing factor SWAP)
- SIRAL1 (SIR2 antiphage like 1)
- SLC12A9 (solute carrier family 12 member 9)
- SNX30 (sorting nexin family member 30)
- SRPRB (SRP receptor subunit beta)
- TAOK1 (TAO kinase 1)
- TGFBI (transforming growth factor beta induced)
- TIGAR (TP53 induced glycolysis regulatory phosphatase)
- TMEM109 (transmembrane protein 109)
- TMX3 (thioredoxin related transmembrane protein 3)
- TNC (tenascin C)
- TOR1A (torsin family 1 member A)
- TOR1B (torsin family 1 member B)
- TP53I11 (tumor protein p53 inducible protein 11)
- TRIM11 (tripartite motif containing 11)
- TRMU (tRNA mitochondrial 2-thiouridylase)
- VKORC1 (vitamin K epoxide reductase complex subunit 1)
- YEATS2 (YEATS domain containing 2)
- YIPF5 (Yip1 domain family member 5)

Lower abundance (98):
ABHD14B, ACAD10, ADK, ANXA3, AP1M1, AP1S1, APPL1, ARFGEF2, ARVCF, ATXN2, BCAT1, BDH1, BUB1B, BUD13, CARM1, CASP7, CDKN1B, CEP104, CLASP2, CLUH, CNOT3, COMMD4, COPD2, COX14, CWC22,
DSN1, ELL, FAM174A, GABPA, GGCT, GNL1, GTF2A2, HCLS1, HIPK2, HOXC10, IGF2BP3, IRAK2, ISLR2, KIF3B, KLC4, KPNA3, KRT80, LENG1, LYPLA2, MAPK14, MTERF3, NDC80, NECAP1, NFKBIE, NFX1,
NFYB, NPM3, NSRP1, NUP210, OTUD6B, PAF1, PARN, PATL1, PEF1, PFKM, PIK3R4, PKP4, PNO1, PNP, PPID, PPIL4, PPM1G, PRCC, PSPH, RAB28, RAB34, RASAL2, RBBP6, RBMS3, RNF114,
RNF32, RNF40, RRM1, RTF1, SEC24B, SERF2, SIPA1L3, SLC4A1AP, SUMO1, SUSD5, SYN1, TCEA1, TPRN, TREX1, TRMT1, TRO, TSC2, UBE2O, UCK2, UMPS, USP13, USP9X, WDR81
